# ZGPAT (zinc finger CCCH-type and G-patch domain containing)

Organism: Homo sapiens
Source: ChEA3 tissue library, skin
Content: genes co-expressed with the factor in samples of this tissue

Co-expressed genes (300):
DNAJB5P1, ZNF324B, CBX8, NEURL2, SCAND3, SUGP1, ZNHIT2, IL6STP1, ANKRD33, CYP2A13, DPP9, RING1, NDUFS7, RP11-431K24.2, KRTAP15-1, ETF1P3, C19orf48P, RABGGTB, SIAE, ATXN7L3, WDR24, H2BP1, RNF31, MAP2K2, HSPBP1,
PXT1, TUBGCP2, KLC2, ZBTB45P1, RTL1, AGAP3, RNF215, RP11-700P18.1, ZNF653, ZNF282, MUS81, E2F4, FAAP100, ABTB1, EIF4A2P4, AKAP8L, EHD1, CDC5L, ZNF205, FAM81A, INO80E, RNF123, SHF, CDC42SE1, PTPA,
CDC37, STARD3, FBXL19, ESRRA, AKT1S1, VDAC1P11, NEURL4, ALKBH6, PPP1R12C, MAPKBP1, OGFR, PPP6R1, LEMD2, USF2, LSM14B, NELFB, DGKZ, HGS, PPP1R16A, ATAD3A, REXO1, ADAMTS18, ANAPC2, COPE, FKBP8,
DCAF15, STRN4, RPS6KA4, TEPSIN, FZR1, AC008686.1, AC007041.2, KCTD5, COX7C, RABL6, SF3A2, IL1RAPL1, ZNF784, YKT6, DAPK3, HSF1, TRABD, STK11, SENP3, SCRIB, USP5, RHOT2, RAB5C, INTS1, RALY,
UBTFL11, TRMT1, ZNF787, MTA2, RP11-628J14.1, U2AF2, DOHH, SMG5, TMEM259, ARFGAP1, TP53I13, ARHGDIA, SGTA, GTPBP6, ERF, ISOC2, NOL6, GNB2, TRAF7, UBE2J2, RBKS, MED25, DDX54, ADCY9, PHB2,
RBM42, LRFN4, TBL3, KAT5, ZNF688, ADRM1, PRCC, DNAJC5, DUS3L, PPP1R9B, TELO2, GGA3, SYMPK, PPAN, MYO1H, RANBP1, RANGAP1, WASH7P, TPD52L2, DAW1, C12orf57, PCNX3, ZNF316, CCDC61, MAFK,
SCAF1, NDOR1, DDX49, USP20, CTD-2550O8.5, UPF1, SART1, EVI5L, CLPTM1L, RPL7P9, RP4-583P15.15, SDF4, CHMP1A, ZNF598, TAF6L, PIAS4, PTGES2, ARHGEF18, SNRNP70, NCKIPSD, ADAT3, GMEB2, SBF1, CSNK1G2, SGSM3,
RNF126, DDRGK1, CLUH, NHLRC1, BLTP3A, AKT1, GNL1, FBXL6, C19orf73, TMEM129, ATG4D, ZNF865, PITPNM1, CAPN15, RGP1, PRPF6, ATP8A2, ZNF414, SLC52A2, THOP1, IRF2BP1, RCC1L, KLF16, RPL13A, SIN3B,
ARL8A, TRAF4, ZNF512B, AC091493.1, CENPB, MIB2, UBE2M, USF1, GIPC1, CEP131, ZNF646, TSC22D4, LRRC45, EML3, RAB35, SCYL1, RTEL1, SRP68, ENTPD6, CORO1B, WDTC1, XAB2, AURKAP1, PSMD3, PFKL,
PRKCSH, MGAT4B, PFDN6, STUB1, RAB1B, ZMYND19, CC2D1A, GAK, PHRF1, C1orf159, SNHG32, CDC34, RELL2, AC002429.5, ATP13A1, UBALD1, DHX34, SLC75A1, APH1A, GRK6, NPEPL1, RELA, MAF1, NSMF, RP11-570P14.1,
DNM2, TAOK2, MED15, SLC66A2, CCDC106, INF2, IMPDH1, SLC2A4RG, SZRD1, GSK3A, CDC42EP1, VARS1, TMEM250, PPP1R14B, CCAR2, ABHD16B, DHX30, CLASRP, ZBTB45, FBXW5, HOMER3, FBRS, DVL1, CIC, SRC,
GLYR1, PLCB3, MBD3, SMTN, EIF5A, GTF2H4, ARL6IP4, CRTC2, KMT2B, GTPBP1, AGAP2, SIRT6, CTDP1, KAT8, TPRN, SLC33A2, RBM14, SBNO2, ARRDC1, CELF5, MAPKAPK2, SYNGAP1, AAMP, PES1, PIEZO1
